Organism: Caenorhabditis elegans
Source: Alliance of Genome Resources curated wild-type expression
Further genes annotated only to more specific terms: 427

Genes expressed here (4):
- smim-14 (Small integral membrane protein 14): (Nematoda Life Stage, in situ reporter) PMID:24098140
- hpx-2 (Heme peroxidase 2 light chain): (dauer larva Ce, in situ reporter) PMID:30695063; (newly molted young adult hermaphrodite Ce, in situ reporter) PMID:30695063
- pnc-1 (nicotinamidase): (Nematoda Life Stage, in situ reporter) PMID:24753121
- snap-29 (Soluble NSF attachment protein 29): (Nematoda Life Stage, in situ reporter) PMID:21545795

Structure: gland cell
A variety of very different cell types which share cytoplasmic features (such as large membrane-bound granules) that suggest a role in secretion, thus termed gland cells.
Identifier: WBbt:0003670
Parent terms: is a Cell
Child terms with annotated genes: excretory gland cell (57); pharyngeal gland cell (148); rectal gland cell (278)
